Relations of Homo sapiens IMP3 in curated interaction databases, through Pathway Commons

IMP3 interacts with ADARB1 (BioGRID) [PMID 33961781]; ANLN (BioGRID) [PMID 31586073]; ATRX (BioGRID) [PMID 33961781, 34780483]; CCNDBP1 (IntAct/BioGRID) [PMID 19060904, 25416956, 31515488]; CCNF (BioGRID) [PMID 33729478]; CDK9 (BioGRID) [PMID 26209609]; CHCHD1 (BioGRID) [PMID 32877691]; CHMP4C (BioGRID) [PMID 31586073]; CIT (BioGRID) [PMID 31586073]; CPQ (HPRD) [PMID 12655004]; DCPS (BioGRID) [PMID 29478914]; DOT1L (BioGRID) [PMID 35850772]; E2F4 (BioGRID) [PMID 35253629]; EED (BioGRID) [PMID 24457600]; EFHC1 (IntAct/BioGRID) [PMID 32296183]; ESR1 (IntAct/BioGRID) [PMID 31527615]; ESR2 (BioGRID) [PMID 29509190]; EVI5 (IntAct/BioGRID) [PMID 32296183]; FMN2 (BioGRID) [PMID 33961781]; GBA1 (IntAct/BioGRID) [PMID 26496610]; GTPBP4 (BioGRID) [PMID 26344197]; H1-1 (BioGRID) [PMID 33961781]; H1-2 (BioGRID) [PMID 33961781]; H1-4 (BioGRID) [PMID 33961781]; HARS2 (BioGRID) [PMID 33961781].
IMP3 interacts with IMP4 (BioGRID) [PMID 33961781, 35271311]; IPO4 (HPRD) [PMID 12655004]; JUN (IntAct) [PMID 25609649]; KIF18B (BioGRID) [PMID 33961781]; KIF1A (BioGRID) [PMID 33961781]; KIF23 (BioGRID) [PMID 31586073]; KLC3 (IntAct/BioGRID) [PMID 25416956]; KLHL20 (BioGRID) [PMID 33961781]; KRR1 (BioGRID) [PMID 33961781]; L1TD1 (IntAct/BioGRID) [PMID 26496610]; LIN28A (IntAct/BioGRID) [PMID 33961781, 34816099]; LLGL2 (IntAct/BioGRID) [PMID 26496610]; LPXN (IntAct/BioGRID/HPRD) [PMID 16189514]; LYAR (BioGRID) [PMID 33961781]; MAGEB2 (BioGRID) [PMID 33961781]; MCC (IntAct/BioGRID) [PMID 32296183, 33961781]; MEN1 (BioGRID) [PMID 35850772]; MKI67 (IntAct/BioGRID) [PMID 26949251]; MPHOSPH10 (IntAct/BioGRID) [PMID 12655004, 26344197, 33961781, 35271311]; MPHOSPH8 (IntAct/BioGRID) [PMID 26496610]; MYC (BioGRID) [PMID 36424410]; NANOS3 (IntAct/BioGRID) [PMID 32296183]; NIFK (BioGRID) [PMID 26186194]; NOL10 (BioGRID) [PMID 26344197]; NPM1 (BioGRID) [PMID 33961781].
IMP3 interacts with NPM3 (BioGRID) [PMID 33961781]; NR2C2 (BioGRID) [PMID 30463901]; NR3C1 (BioGRID) [PMID 31182584]; OBSL1 (BioGRID) [PMID 24711643]; POLR2L (BioGRID) [PMID 26344197]; PPP1R12C (IntAct/BioGRID) [PMID 32296183]; PRC1 (BioGRID) [PMID 31586073]; PROSER2 (BioGRID) [PMID 33961781]; PSME3 (BioGRID) [PMID 33961781]; PSME3IP1 (BioGRID) [PMID 33961781]; PSMG3 (BioGRID) [PMID 33961781]; PSMG4 (BioGRID) [PMID 33961781]; PWP2 (BioGRID) [PMID 26344197]; RARA (BioGRID) [PMID 33961781]; RBM4B (BioGRID) [PMID 26186194, 33961781]; RIGI (BioGRID) [PMID 32513696]; RNF2 (BioGRID) [PMID 24457600]; RPL11 (BioGRID) [PMID 33961781]; RPL13 (BioGRID) [PMID 33961781]; RPL14 (BioGRID) [PMID 33961781]; RPL17 (BioGRID) [PMID 26344197]; RPL31 (BioGRID) [PMID 33961781]; RPL7A (BioGRID) [PMID 33961781]; RPLP0 (BioGRID) [PMID 33961781]; RPS10 (BioGRID) [PMID 33961781].
IMP3 interacts with RPS13 (BioGRID) [PMID 26344197]; RPS15A (BioGRID) [PMID 26344197]; RPS19 (BioGRID) [PMID 33961781]; RPS2 (BioGRID) [PMID 33961781]; RPS6 (IntAct/BioGRID) [PMID 29568061, 33961781, 34079125]; RPS8 (BioGRID) [PMID 33961781]; RPSA (BioGRID) [PMID 26186194, 33961781]; RPSA2 (BioGRID) [PMID 33961781]; RRP1B (IntAct) [PMID 20926688]; RRP9 (BioGRID) [PMID 26344197]; SERTAD3 (IntAct/BioGRID) [PMID 32296183]; SIRT6 (BioGRID) [PMID 34244565]; SLFN11 (BioGRID) [PMID 33536335]; SNRNP40 (BioGRID) [PMID 37689310]; SORBS3 (IntAct/BioGRID) [PMID 32296183]; SOX2 (BioGRID) [PMID 34732716]; SRSF1 (BioGRID) [PMID 33961781]; SRSF6 (BioGRID) [PMID 33961781]; STAU1 (BioGRID) [PMID 29395067, 36232890]; STXBP1 (IntAct) [PMID 31413325]; TFIP11 (IntAct/BioGRID) [PMID 25416956, 31515488]; TPM3 (IntAct/BioGRID) [PMID 28514442]; TPM3P9 (BioGRID) [PMID 33961781]; TRIM28 (BioGRID) [PMID 29955894]; USHBP1 (IntAct/BioGRID) [PMID 25416956, 32296183].
IMP3 interacts with USP53 (BioGRID) [PMID 35654790]; UTP25 (BioGRID) [PMID 26472760, 33961781, 35271311]; UTP3 (BioGRID) [PMID 26344197, 33961781, 35271311]; VAMP5 (IntAct/BioGRID) [PMID 30833792]; WDHD1 (BioGRID) [PMID 33961781]; ZC3HAV1 (BioGRID) [PMID 33961781]; ZNF346 (BioGRID) [PMID 33961781]; ZNF655 (IntAct/BioGRID) [PMID 32296183]; ZNFX1 (IntAct/BioGRID) [PMID 26496610]; ZRANB1 (BioGRID) [PMID 35944360]; ZYX (IntAct/BioGRID) [PMID 25416956, 29892012, 31515488, 32296183].
IMP3 is in a complex with IMP4 (IntAct/CORUM) [PMID 12655004, 14681455, 23980203]; MPHOSPH10 (IntAct/CORUM) [PMID 12655004, 14681455, 23980203].